Organism: Homo sapiens
Source: miEAA, GO Annotations indirect mature

microRNAs (653):
hsa-miR-8485, hsa-miR-34a-3p, hsa-miR-6780a-5p, hsa-miR-6812-5p, hsa-miR-6829-3p, hsa-miR-665, hsa-miR-218-2-3p, hsa-miR-6858-3p, hsa-miR-335-5p, hsa-miR-223-5p, hsa-miR-106b-5p, hsa-miR-559, hsa-miR-6837-5p, hsa-miR-561-5p, hsa-miR-218-1-3p, hsa-miR-487a-3p, hsa-miR-6771-5p, hsa-miR-101-3p, hsa-miR-6502-3p, hsa-miR-5011-5p, hsa-miR-6867-5p, hsa-miR-9500, hsa-miR-1306-5p, hsa-miR-6871-5p, hsa-miR-19a-3p,
hsa-miR-3200-3p, hsa-miR-5586-3p, hsa-miR-5706, hsa-miR-1252-3p, hsa-miR-6504-3p, hsa-miR-4308, hsa-miR-1245a, hsa-miR-6783-5p, hsa-miR-5692b, hsa-miR-6808-5p, hsa-miR-6872-3p, hsa-miR-3689c, hsa-miR-548e-5p, hsa-miR-6809-3p, hsa-miR-4756-3p, hsa-miR-500a-5p, hsa-miR-372-5p, hsa-miR-7703, hsa-miR-92b-3p, hsa-miR-3194-5p, hsa-miR-6752-5p, hsa-miR-4753-3p, hsa-miR-6779-5p, hsa-miR-298, hsa-miR-3133,
hsa-miR-514b-3p, hsa-miR-4773, hsa-miR-3135b, hsa-miR-5193, hsa-miR-411-5p, hsa-miR-1468-3p, hsa-miR-548o-5p, hsa-miR-942-5p, hsa-miR-3173-5p, hsa-miR-548x-3p, hsa-miR-31-5p, hsa-miR-222-3p, hsa-miR-642a-5p, hsa-miR-548am-5p, hsa-miR-3926, hsa-miR-25-5p, hsa-miR-3609, hsa-miR-526b-3p, hsa-miR-6747-5p, hsa-miR-6777-3p, hsa-miR-3671, hsa-miR-603, hsa-miR-203a-5p, hsa-let-7a-2-3p, hsa-miR-4678,
hsa-miR-6836-3p, hsa-miR-5589-3p, hsa-miR-18a-3p, hsa-miR-153-3p, hsa-miR-103a-2-5p, hsa-miR-4793-3p, hsa-miR-6892-3p, hsa-miR-302a-3p, hsa-miR-3973, hsa-miR-1-3p, hsa-miR-130b-3p, hsa-miR-6835-5p, hsa-miR-891a-3p, hsa-miR-3163, hsa-miR-1273h-3p, hsa-miR-33b-5p, hsa-miR-6883-5p, hsa-miR-4801, hsa-miR-1307-3p, hsa-miR-6890-5p, hsa-miR-516b-5p, hsa-miR-6742-3p, hsa-miR-3124-3p, hsa-miR-625-3p, hsa-miR-380-5p,
hsa-miR-6739-5p, hsa-miR-132-3p, hsa-miR-744-5p, hsa-miR-6776-5p, hsa-miR-6516-3p, hsa-miR-381-5p, hsa-miR-3920, hsa-miR-3170, hsa-miR-29a-5p, hsa-miR-5100, hsa-miR-3937, hsa-miR-564, hsa-let-7i-3p, hsa-miR-18a-5p, hsa-miR-873-5p, hsa-miR-6807-5p, hsa-miR-548ah-3p, hsa-miR-1248, hsa-miR-4768-5p, hsa-miR-552-5p, hsa-miR-122-3p, hsa-miR-6511b-5p, hsa-miR-374b-5p, hsa-miR-6875-3p, hsa-miR-152-5p,
hsa-miR-551b-3p, hsa-miR-6861-5p, hsa-miR-6716-5p, hsa-miR-3187-3p, hsa-miR-767-5p, hsa-miR-16-5p, hsa-miR-548ak, hsa-miR-4731-3p, hsa-miR-6765-3p, hsa-miR-495-5p, hsa-miR-651-5p, hsa-miR-548ab, hsa-miR-4284, hsa-miR-6780a-3p, hsa-miR-148b-3p, hsa-miR-550a-5p, hsa-miR-6842-5p, hsa-miR-221-3p, hsa-miR-152-3p, hsa-miR-2276-3p, hsa-miR-215-5p, hsa-miR-4731-5p, hsa-miR-1225-3p, hsa-miR-6077, hsa-miR-6868-3p,
hsa-miR-3923, hsa-miR-548x-5p, hsa-miR-1237-3p, hsa-miR-4735-3p, hsa-miR-6501-5p, hsa-miR-6893-3p, hsa-miR-105-5p, hsa-miR-4716-5p, hsa-miR-548b-5p, hsa-miR-372-3p, hsa-miR-4692, hsa-miR-5187-5p, hsa-miR-548ah-5p, hsa-miR-4760-3p, hsa-miR-516a-5p, hsa-miR-302b-3p, hsa-miR-4722-3p, hsa-miR-4297, hsa-miR-548f-5p, hsa-miR-17-5p, hsa-miR-4646-5p, hsa-miR-3153, hsa-miR-155-3p, hsa-miR-365a-3p, hsa-miR-6831-5p,
hsa-miR-6516-5p, hsa-miR-370-3p, hsa-miR-4802-3p, hsa-miR-3622a-3p, hsa-miR-629-5p, hsa-miR-3117-5p, hsa-miR-7850-5p, hsa-miR-519d-3p, hsa-miR-642a-3p, hsa-miR-452-3p, hsa-miR-4659b-3p, hsa-miR-27b-3p, hsa-miR-3922-5p, hsa-miR-4722-5p, hsa-miR-150-5p, hsa-miR-4778-3p, hsa-miR-6816-5p, hsa-miR-1273h-5p, hsa-miR-6855-5p, hsa-miR-21-5p, hsa-miR-129-5p, hsa-miR-3143, hsa-miR-579-3p, hsa-miR-483-3p, hsa-miR-183-3p,
hsa-miR-130a-3p, hsa-miR-500a-3p, hsa-miR-596, hsa-miR-1207-5p, hsa-miR-20b-5p, hsa-miR-1277-5p, hsa-miR-615-3p, hsa-miR-301a-3p, hsa-miR-190a-3p, hsa-miR-525-5p, hsa-miR-6839-3p, hsa-miR-3152-5p, hsa-miR-1286, hsa-miR-6852-5p, hsa-miR-4295, hsa-miR-551a, hsa-miR-485-5p, hsa-miR-548am-3p, hsa-miR-3142, hsa-miR-6740-3p, hsa-miR-200b-3p, hsa-miR-642b-3p, hsa-miR-7152-5p, hsa-miR-342-5p, hsa-miR-8079,
hsa-miR-6832-3p, hsa-miR-374a-5p, hsa-miR-6515-3p, hsa-miR-4795-5p, hsa-miR-6730-5p, hsa-miR-4755-5p, hsa-miR-6749-3p, hsa-miR-6767-3p, hsa-miR-484, hsa-miR-4777-3p, hsa-miR-6789-3p, hsa-miR-5589-5p, hsa-miR-520c-3p, hsa-miR-4763-5p, hsa-miR-6125, hsa-miR-32-5p, hsa-miR-874-3p, hsa-miR-6787-5p, hsa-miR-4478, hsa-miR-569, hsa-miR-4423-5p, hsa-miR-182-3p, hsa-miR-548as-5p, hsa-miR-205-3p, hsa-miR-7973,
hsa-miR-302e, hsa-miR-371a-5p, hsa-miR-548aj-5p, hsa-miR-548j-3p, hsa-miR-1908-5p, hsa-miR-548aa, hsa-miR-362-3p, hsa-miR-590-3p, hsa-miR-6792-3p, hsa-miR-508-3p, hsa-miR-454-3p, hsa-miR-1909-5p, hsa-miR-4423-3p, hsa-miR-663a, hsa-miR-6072, hsa-miR-9-5p, hsa-miR-548s, hsa-miR-203a-3p, hsa-miR-122-5p, hsa-miR-452-5p, hsa-miR-4480, hsa-miR-6741-3p, hsa-miR-361-3p, hsa-miR-146b-3p, hsa-miR-129-2-3p,
hsa-miR-382-5p, hsa-miR-212-5p, hsa-miR-3690, hsa-miR-30b-3p, hsa-miR-30a-5p, hsa-miR-656-3p, hsa-miR-3689b-3p, hsa-miR-4793-5p, hsa-miR-3615, hsa-miR-15b-5p, hsa-miR-6500-3p, hsa-miR-4782-5p, hsa-miR-520a-3p, hsa-miR-4728-5p, hsa-miR-7976, hsa-miR-6799-3p, hsa-miR-4775, hsa-miR-5187-3p, hsa-miR-361-5p, hsa-miR-548aj-3p, hsa-miR-6849-3p, hsa-miR-192-5p, hsa-miR-5696, hsa-miR-331-3p, hsa-miR-802,
hsa-miR-548ap-3p, hsa-miR-4452, hsa-miR-193b-5p, hsa-miR-19b-3p, hsa-miR-573, hsa-miR-548as-3p, hsa-miR-545-5p, hsa-miR-1296-5p, hsa-miR-6890-3p, hsa-miR-627-3p, hsa-miR-92a-2-5p, hsa-miR-670-3p, hsa-miR-518a-5p, hsa-miR-7844-5p, hsa-miR-4763-3p, hsa-miR-548ap-5p, hsa-miR-504-3p, hsa-miR-6751-5p, hsa-miR-520e-3p, hsa-miR-548at-3p, hsa-miR-3183, hsa-miR-491-3p, hsa-miR-6776-3p, hsa-miR-4524b-3p, hsa-miR-5580-3p,
hsa-miR-7-1-3p, hsa-miR-708-5p, hsa-miR-197-3p, hsa-miR-3189-3p, hsa-miR-6511a-5p, hsa-miR-574-5p, hsa-miR-889-3p, hsa-miR-548y, hsa-miR-375-3p, hsa-miR-570-3p, hsa-miR-550a-3-5p, hsa-miR-548ae-5p, hsa-miR-365b-3p, hsa-miR-6785-5p, hsa-miR-98-5p, hsa-miR-5680, hsa-miR-3180, hsa-miR-6802-5p, hsa-miR-548t-3p, hsa-miR-5690, hsa-miR-6808-3p, hsa-miR-514a-3p, hsa-miR-301b-5p, hsa-miR-7106-5p, hsa-miR-127-5p,
hsa-miR-6888-3p, hsa-miR-7853-5p, hsa-miR-4469, hsa-miR-759, hsa-miR-4698, hsa-miR-548a-5p, hsa-miR-1910-3p, hsa-miR-3622b-3p, hsa-miR-5692a, hsa-miR-4639-5p, hsa-miR-519a-3p, hsa-miR-3074-5p, hsa-miR-4643, hsa-miR-1206, hsa-miR-527, hsa-miR-4735-5p, hsa-miR-335-3p, hsa-miR-4723-3p, hsa-miR-5587-5p, hsa-miR-3145-5p, hsa-miR-4642, hsa-miR-4659a-3p, hsa-miR-4279, hsa-miR-6727-3p, hsa-miR-6720-5p,
hsa-miR-1262, hsa-miR-8069, hsa-miR-4292, hsa-miR-4536-3p, hsa-miR-214-5p, hsa-miR-6856-5p, hsa-miR-6791-3p, hsa-miR-5093, hsa-miR-6086, hsa-miR-548aw, hsa-miR-6733-5p, hsa-miR-551b-5p, hsa-miR-548ar-5p, hsa-miR-3149, hsa-miR-130b-5p, hsa-miR-4680-3p, hsa-miR-6832-5p, hsa-miR-6884-5p, hsa-miR-7114-3p, hsa-miR-3668, hsa-miR-4720-3p, hsa-miR-6891-3p, hsa-miR-5588-3p, hsa-miR-4766-5p, hsa-miR-210-3p,
hsa-miR-4668-3p, hsa-miR-2276-5p, hsa-miR-6845-3p, hsa-miR-149-3p, hsa-miR-371b-5p, hsa-miR-519c-3p, hsa-miR-542-3p, hsa-miR-508-5p, hsa-miR-195-5p, hsa-miR-548aq-3p, hsa-miR-5582-3p, hsa-miR-5693, hsa-miR-5700, hsa-miR-124-3p, hsa-miR-520f-3p, hsa-miR-607, hsa-miR-99b-3p, hsa-miR-548d-5p, hsa-miR-4772-3p, hsa-miR-1226-3p, hsa-miR-3613-3p, hsa-miR-548bb-5p, hsa-miR-7110-3p, hsa-miR-3689a-3p, hsa-miR-519b-3p,
hsa-miR-6817-3p, hsa-miR-744-3p, hsa-miR-616-5p, hsa-miR-520a-5p, hsa-miR-20a-5p, hsa-miR-1305, hsa-miR-196b-5p, hsa-miR-3120-5p, hsa-miR-6742-5p, hsa-miR-34b-5p, hsa-miR-608, hsa-miR-6841-3p, hsa-miR-20a-3p, hsa-miR-3684, hsa-miR-6865-3p, hsa-miR-30d-5p, hsa-miR-196a-5p, hsa-miR-875-3p, hsa-miR-378a-3p, hsa-miR-4691-5p, hsa-miR-5695, hsa-miR-302c-3p, hsa-miR-6499-3p, hsa-miR-6819-5p, hsa-miR-500b-5p,
hsa-miR-658, hsa-miR-4533, hsa-miR-155-5p, hsa-miR-455-3p, hsa-miR-6865-5p, hsa-miR-597-3p, hsa-miR-6512-3p, hsa-miR-591, hsa-miR-548ae-3p, hsa-miR-588, hsa-miR-3978, hsa-miR-6833-3p, hsa-miR-6739-3p, hsa-miR-6514-3p, hsa-miR-4449, hsa-miR-3666, hsa-miR-8063, hsa-miR-6737-5p, hsa-miR-367-3p, hsa-miR-3942-3p, hsa-miR-502-5p, hsa-miR-1299, hsa-miR-520d-3p, hsa-miR-6746-5p, hsa-miR-7110-5p,
hsa-miR-204-3p, hsa-miR-15a-5p, hsa-miR-548aq-5p, hsa-miR-153-5p, hsa-miR-512-3p, hsa-miR-4664-5p, hsa-miR-1266-3p, hsa-miR-1271-3p, hsa-miR-3685, hsa-miR-1236-3p, hsa-miR-661, hsa-miR-25-3p, hsa-miR-6803-5p, hsa-miR-187-5p, hsa-miR-6799-5p, hsa-miR-3652, hsa-miR-4685-5p, hsa-miR-548au-5p, hsa-miR-33a-5p, hsa-miR-148a-3p, hsa-miR-6815-5p, hsa-miR-548j-5p, hsa-miR-93-3p, hsa-miR-5006-3p, hsa-miR-6769b-3p,
hsa-miR-3159, hsa-miR-571, hsa-miR-5585-3p, hsa-miR-146a-3p, hsa-miR-6769a-3p, hsa-miR-18b-5p, hsa-miR-548ay-3p, hsa-miR-4427, hsa-miR-610, hsa-miR-664b-3p, hsa-miR-3927-3p, hsa-miR-3674, hsa-miR-362-5p, hsa-miR-374c-5p, hsa-miR-543, hsa-miR-1250-3p, hsa-miR-7160-5p, hsa-miR-301b-3p, hsa-miR-1343-3p, hsa-miR-3907, hsa-miR-4701-3p, hsa-miR-548ad-5p, hsa-miR-548c-3p, hsa-miR-99a-3p, hsa-miR-5581-5p,
hsa-miR-302d-3p, hsa-miR-544a, hsa-miR-548c-5p, hsa-miR-4254, hsa-miR-6791-5p, hsa-miR-939-3p, hsa-miR-93-5p, hsa-miR-1976, hsa-miR-128-3p, hsa-miR-582-5p, hsa-miR-7-5p, hsa-miR-216b-5p, hsa-miR-3180-5p, hsa-miR-6128, hsa-miR-6736-5p, hsa-miR-382-3p, hsa-miR-5692c, hsa-miR-3941, hsa-miR-548v, hsa-miR-138-2-3p, hsa-miR-369-3p, hsa-miR-4651, hsa-miR-3678-3p, hsa-miR-6853-3p, hsa-miR-3918,
hsa-miR-659-3p, hsa-miR-4514, hsa-miR-5689, hsa-miR-106a-5p, hsa-miR-940, hsa-miR-4455, hsa-miR-7111-3p, hsa-miR-4701-5p, hsa-miR-1915-3p, hsa-miR-125b-5p, hsa-miR-363-3p, hsa-miR-3929, hsa-miR-377-5p, hsa-miR-103a-3p, hsa-miR-6505-5p, hsa-miR-5698, hsa-miR-330-5p, hsa-let-7b-5p, hsa-miR-4653-5p, hsa-miR-942-3p, hsa-miR-8064, hsa-miR-4638-3p, hsa-miR-26b-5p, hsa-miR-329-3p, hsa-miR-548i,
hsa-miR-520b-3p, hsa-miR-6778-3p, hsa-miR-6818-5p, hsa-miR-92a-3p, hsa-miR-6881-3p, hsa-miR-6764-5p, hsa-miR-5586-5p, hsa-miR-129-1-3p, hsa-miR-4768-3p, hsa-miR-1304-3p, hsa-miR-605-3p, hsa-miR-877-3p, hsa-miR-301a-5p, hsa-miR-532-5p, hsa-miR-574-3p, hsa-miR-548ay-5p, hsa-miR-6783-3p, hsa-miR-141-3p, hsa-miR-4796-3p, hsa-miR-7-2-3p, hsa-miR-4740-3p, hsa-miR-548h-5p, hsa-miR-6728-5p, hsa-miR-147a, hsa-miR-4638-5p,
hsa-miR-410-3p, hsa-miR-655-3p, hsa-miR-766-3p, hsa-miR-563, hsa-miR-3919, hsa-miR-4804-3p, hsa-miR-4696, hsa-miR-200a-3p, hsa-miR-4446-5p, hsa-miR-1245b-3p, hsa-miR-7977, hsa-miR-6796-3p, hsa-let-7g-3p, hsa-miR-648, hsa-miR-2682-5p, hsa-miR-3910, hsa-miR-3196, hsa-miR-6811-3p, hsa-miR-3921, hsa-miR-449c-5p, hsa-miR-4435, hsa-miR-1238-3p, hsa-miR-324-3p, hsa-miR-4742-3p, hsa-miR-3714,
hsa-miR-4633-5p, hsa-miR-660-3p, hsa-miR-548w, hsa-miR-6893-5p, hsa-miR-6811-5p, hsa-miR-1247-3p, hsa-miR-7854-3p, hsa-miR-3180-3p, hsa-miR-3202, hsa-miR-4430, hsa-miR-4473, hsa-let-7a-5p, hsa-miR-4668-5p, hsa-miR-6758-5p, hsa-miR-6873-3p, hsa-miR-373-5p, hsa-miR-4667-3p, hsa-miR-4314, hsa-miR-186-5p, hsa-miR-202-3p, hsa-miR-143-5p, hsa-miR-3616-5p, hsa-miR-1245b-5p, hsa-miR-1295b-3p, hsa-miR-548g-5p,
hsa-miR-373-3p, hsa-miR-1180-5p, hsa-miR-888-5p

microRNA set: vesicle docking involved in exocytosis (GO:0006904)
